Organism: Homo sapiens
Source: ChEA3 tissue library, prostate
Content: genes co-expressed with the factor in samples of this tissue

Co-expressed genes (300):
RP11-265B8.5, RP1-97D16.1, RP4-744I24.4, RP11-53M11.5, PGM5P4, LYPD2, TUBB3P1, KB-1073A2.1, KRT8P30, PRL, C2orf78, RP13-347D8.7, MTCO1P8, RPSAP43, ENPP7P11, RP11-12N13.1, MTCO1P5, DEFT1P, CFAP144P2, CTD-2290C23.1, RP11-541E12.1, AC013429.4, TRBV7-7, RP11-359H3.1, RP11-148O7.2,
GYPB, AC093166.1, TRBJ2-3, AC100821.1, TERF1P5, IGKV2D-30, RP11-274B21.5, YR211F11.2, RP1-153P14.3, MAPRE1P3, RP11-578O24.2, RP11-790J24.2, OR6K5P, AC083822.2, MTCO1P29, RP5-1003J2.4, RP11-492M19.3, RP11-87N24.1, HTR3C, GPR20, RPL7L1P8, CLPSL1, OR2A5, TRBV7-8, HMGB1P17,
BOLA2P3, ARL4AP2, CTD-2278B20.1, TRGVA, TRGJP1, RP11-132M7.2, CTD-2182N23.1, AC024162.2, RP3-329A5.1, MRPL9P1, HNRNPA1P22, IGKV5-2, RP11-43P8.2, CTC-451A6.5, PHKG1P2, AC093084.1, BOLA3P4, RP11-311H10.7, AC010731.6, RP1-66H9.1, HTR1E, CICP10, EIF4BP4, RP11-552E4.3, RP4-778K6.1,
RP11-1396O13.1, RP11-458I4.2, AC072052.7, AC005237.2, SPCS2P3, DEFA1, RP11-208G20.3, RP11-350G8.4, TRPC7, POM121L4P, RP11-485M7.1, TRH, MTND4P8, RP11-62G11.1, RP11-241J12.1, SLC6A18, CTA-313A17.5, RP5-1047A19.6, AC004840.8, FAUP2, NDUFB4P1, RP11-802O23.4, RPL36AP29, RPS3AP14, RP11-674E16.1,
DNAJC19P8, RPS23P9, HCRTR2, NKX6-3, RP11-220I1.4, SPACDR, CTC-756D1.1, OR7E100P, RP11-678D18.1, MRPL42P2, RP3-382I10.3, KLF4P1, AC125634.1, HMGN2P24, CTB-152G17.5, AC008264.4, EPO, RP11-402L5.2, OR7E154P, RP11-392O18.2, TRGVB, RP11-20L24.1, NEUROG2, RP11-12D24.6, RP11-193I22.2,
RP11-357G3.2, ANKRD66, PDLIM1P4, RP11-346C16.1, AL772307.1, IGKV3D-11, RBM22P4, IGKV1D-12, RP11-480N24.4, HOXA10-HOXA9, RPS14P4, RPL23AP84, RP11-446H18.1, RPS26P21, CCT7P1, LVRN, IGKV2-38, RP3-418A9.3, RP11-17P16.2, PPP1R2B, RP11-346C16.2, RP5-933K21.2, RP3-340B19.2, LAGE3P1, RP5-966M1.5,
RP11-374M1.11, HRCT1, RP11-588L15.1, CA1, TUBB4BP2, OR2S1P, TMEM270, RIPPLY2, OR2A13P, BRAFP1, RPL12P25, AC023271.1, AL121657.4, RP11-333E13.2, LTO1P1, RP11-12A2.1, PKMP3, RP11-432B6.1, AC104057.1, RP11-537I16.2, RP11-501M7.1, RP11-71H17.1, ZBTB8OSP1, DEFA4, CRYGN,
RP11-651P23.2, RP11-863K10.4, RPL29P11, MEP1A, FGF17, SHISAL2B, RP11-241J12.3, PKLR, RP11-648L3.1, RP11-367G18.2, SEPTIN14P2, DLX5, SLC10A5P1, DLX6, CAMP, RP11-577H5.1, RP11-592P9.3, TUBG1P, SPACA3, OR13J1, KCNK17, WDR86, PRDX1P1, DEFA3, AF186192.5,
RP11-46B11.2, AC096579.13, GTF2A1L, CRIP3, PRR18, OR1F12P, CTD-2339M3.1, RP13-580B18.1, PCDHB17P, RP11-405L18.4, RP11-674I16.1, AC017035.2, CNTNAP3P5, MTND3P25, RP11-277I20.3, KCNMB3P1, SUMO4, RP11-974F13.1, ZNF602P, KRT8P31, TIMD4, TRGV6, RP3-395C13.1, SPMIP6, TEX44,
GTF2IP23, SVOPL, CTB-2L9.1, RPSAP29, AC108479.2, RP5-874C20.7, SLURP1, UNC93A, RPS24P6, PRMT1P1, SOX17, CIMIP2B, RP11-697N18.1, PNOC, AC009014.3, AC132008.1, SIT1, AC004945.1, AC012512.1, SUGCT, ENPP7P14, RP11-475I24.1, HEY2, COL1A2, RBAK-RBAKDN,
DRD1, FBLL1, AC010468.1, SSXP10, DEFA1B, SPMIP4, RP11-154P18.2, NAT16, TPT1P5, RPL23AP25, ALG1L3P, RP11-12A20.10, BNIP3P42, RP11-379K17.9, RPS20P4, RP11-144O23.22, FEZF1, OR6R1P, AC012066.1, RP11-365F18.1, RP4-595K12.1, RPS10P14, PRRT4, POLR2MP1, RP11-458F8.1,
CCN6, MTCO3P9, RPL12P44, SNRPCP3, CRIPTOP6, AGXT2, AC009237.2, RP11-163E9.1, CRYZP1, IL12A, RP1-13D10.2, AC006033.22, AC007679.4, RP3-406A7.3, MDH1B, OR2B6, TCP10L3, MDGA1, FRMD1, CCDC152, RP11-395C3.1, TRIM50, RP11-467H10.1, RPSAP47, HNRNPA1P61

Transcription factor: PURG (purine rich element binding protein G)
